9+0 non-motile cilium
Homo sapiens, Harmonizome dataset GO Cellular Component Annotations 2023

Link: http://amigo.geneontology.org/amigo/term/GO:0097731
Set type: cellular component
Association: gene-cellular component associations from curated gene annotations
Measurement: association by literature curation

Genes (9):
PHYH, TULP3, ATP1A4, PEX6, DYNLL2, C1orf115, IFTAP, USH1G, CFAP96
